Organism: Homo sapiens
Source: Probes & Drugs

Targets (8):
- ALDH1A1 (aldehyde dehydrogenase 1 family member A1): biochemical pActivity 4.6
- CASP1 (caspase 1): biochemical pActivity 4.4
- CYP3A4 (cytochrome P450 family 3 subfamily A member 4): biochemical pActivity 4.8
- FBXO3 (F-box protein 3): biochemical pActivity 4.95
- KMT2A (lysine methyltransferase 2A): biochemical pActivity 4.45
- MAPT (microtubule associated protein tau): biochemical pActivity 4.45
- MEN1 (menin 1): biochemical pActivity 4.45
- SIRT5 (sirtuin 5): biochemical pActivity 4.05

Compound: CITRININ
